Set: LINC02058
Species: Homo sapiens
Database: Enrichr library lncHUB lncRNA Co-Expression
Set type: genes whose expression correlates most with the named gene across public RNA-seq samples
Resource: https://amp.pharm.mssm.edu/lnchub/

Genes (100):
- ADAM22 (ADAM metallopeptidase domain 22)
- ADCY2 (adenylate cyclase 2)
- ADCYAP1R1 (ADCYAP receptor type I)
- ADGRB3 (adhesion G protein-coupled receptor B3)
- ALDOC (aldolase, fructose-bisphosphate C)
- AMER2 (APC membrane recruitment protein 2)
- APC (APC regulator of Wnt signaling pathway)
- APC2 (APC regulator of Wnt signaling pathway 2)
- ASIC1 (acid sensing ion channel subunit 1)
- ATP6V1G2 (ATPase H+ transporting V1 subunit G2)
- BAALC (BAALC binder of MAP3K1 and KLF4)
- CADM2 (cell adhesion molecule 2)
- CASTOR3P (CASTOR family member 3, pseudogene)
- CDH10 (cadherin 10)
- CDH20 (cadherin 20)
- CLASP2 (cytoplasmic linker associated protein 2)
- CSPG5 (chondroitin sulfate proteoglycan 5)
- CTNND2 (catenin delta 2)
- DAAM2 (dishevelled associated activator of morphogenesis 2)
- DCLK2 (doublecortin like kinase 2)
- DENND5A (DENN domain containing 5A)
- DSCAM (DS cell adhesion molecule)
- DTNA (dystrobrevin alpha)
- ENHO (energy homeostasis associated)
- FAM168A (family with sequence similarity 168 member A)
- FEZ1 (fasciculation and elongation protein zeta 1)
- FMN2 (formin 2)
- FRMPD3 (FERM and PDZ domain containing 3)
- FUT9 (fucosyltransferase 9)
- GALNT13 (polypeptide N-acetylgalactosaminyltransferase 13)
- GAREM2 (GRB2 associated regulator of MAPK1 subtype 2)
- GPM6A (glycoprotein M6A)
- GPM6B (glycoprotein M6B)
- GPR75 (G protein-coupled receptor 75)
- GPRC5B (G protein-coupled receptor class C group 5 member B)
- GRIA1 (glutamate ionotropic receptor AMPA type subunit 1)
- GRIA3 (glutamate ionotropic receptor AMPA type subunit 3)
- GRIA4 (glutamate ionotropic receptor AMPA type subunit 4)
- GRID2 (glutamate ionotropic receptor delta type subunit 2)
- GRIK4 (glutamate ionotropic receptor kainate type subunit 4)
- IL17D (interleukin 17D)
- IQCK (IQ motif containing K)
- KCNJ10 (potassium inwardly rectifying channel subfamily J member 10)
- KCNN3 (potassium calcium-activated channel subfamily N member 3)
- KIF1B (kinesin family member 1B)
- KIF21B (kinesin family member 21B)
- KLHL32 (kelch like family member 32)
- LHFPL4 (LHFPL tetraspan subfamily member 4)
- LIX1 (limb and CNS expressed 1)
- LRRTM3 (leucine rich repeat transmembrane neuronal 3)
- LSAMP (limbic system associated membrane protein)
- LUZP2 (leucine zipper protein 2)
- MLC1 (modulator of VRAC current 1)
- MMD2 (monocyte to macrophage differentiation associated 2)
- MRO (maestro)
- MTSS2 (MTSS I-BAR domain containing 2)
- NCAM1 (neural cell adhesion molecule 1)
- NDRG2 (NDRG family member 2)
- NKAIN4 (sodium/potassium transporting ATPase interacting 4)
- NLGN3 (neuroligin 3)
- NRXN1 (neurexin 1)
- NRXN2 (neurexin 2)
- NTRK2 (neurotrophic receptor tyrosine kinase 2)
- PCDHGA1 (protocadherin gamma subfamily A, 1)
- PCDHGA10 (protocadherin gamma subfamily A, 10)
- PCDHGA2 (protocadherin gamma subfamily A, 2)
- PCDHGA3 (protocadherin gamma subfamily A, 3)
- PCDHGA4 (protocadherin gamma subfamily A, 4)
- PCDHGA8 (protocadherin gamma subfamily A, 8)
- PCDHGB1 (protocadherin gamma subfamily B, 1)
- PCDHGB2 (protocadherin gamma subfamily B, 2)
- PCDHGB4 (protocadherin gamma subfamily B, 4)
- PCDHGB5 (protocadherin gamma subfamily B, 5)
- PCDHGB6 (protocadherin gamma subfamily B, 6)
- PCDHGB7 (protocadherin gamma subfamily B, 7)
- PCDHGC3 (protocadherin gamma subfamily C, 3)
- PCDHGC4 (protocadherin gamma subfamily C, 4)
- PCDHGC5 (protocadherin gamma subfamily C, 5)
- PCYT1B (phosphate cytidylyltransferase 1B, choline)
- PEA15 (proliferation and apoptosis adaptor protein 15)
- PHLPP1 (PH domain and leucine rich repeat protein phosphatase 1)
- PHYHIPL (phytanoyl-CoA 2-hydroxylase interacting protein like)
- PLEKHB1 (pleckstrin homology domain containing B1)
- QKI (QKI, KH domain containing RNA binding)
- RAB41 (RAB41, member RAS oncogene family)
- RASL10A (RAS like family 10 member A)
- RASSF2 (Ras association domain family member 2)
- RFTN2 (raftlin family member 2)
- RND2 (Rho family GTPase 2)
- SALL2 (spalt like transcription factor 2)
- SCD5 (stearoyl-CoA desaturase 5)
- SLC25A18 (solute carrier family 25 member 18)
- SNN (stannin)
- SPARCL1 (SPARC like 1)
- SYT11 (synaptotagmin 11)
- THRA (thyroid hormone receptor alpha)
- TMOD2 (tropomodulin 2)
- VXN (vexin)
- WASF3 (WASP family member 3)
- ZDHHC22 (zDHHC palmitoyltransferase 22)
